Organism: Homo sapiens
Source: miEAA, miRPathDB WikiPathways mature

microRNAs (183):
hsa-miR-3648, hsa-miR-21-5p, hsa-miR-181a-5p, hsa-miR-378a-3p, hsa-miR-574-3p, hsa-miR-18a-5p, hsa-miR-126-3p, hsa-miR-93-5p, hsa-miR-105-5p, hsa-miR-450a-2-3p, hsa-miR-17-5p, hsa-miR-892b, hsa-miR-6874-5p, hsa-miR-15a-5p, hsa-miR-1244, hsa-miR-300, hsa-miR-888-5p, hsa-miR-7-5p, hsa-miR-6891-3p, hsa-miR-6816-3p, hsa-miR-425-5p, hsa-miR-4260, hsa-miR-641, hsa-miR-3169, hsa-miR-135a-5p,
hsa-miR-34c-5p, hsa-miR-365b-3p, hsa-miR-212-3p, hsa-miR-146b-5p, hsa-miR-4289, hsa-miR-101-3p, hsa-miR-199a-3p, hsa-miR-378f, hsa-miR-542-3p, hsa-miR-370-3p, hsa-miR-29b-1-5p, hsa-miR-5572, hsa-miR-371b-3p, hsa-miR-208a-3p, hsa-let-7f-2-3p, hsa-miR-193b-3p, hsa-miR-422a, hsa-miR-3927-5p, hsa-miR-668-3p, hsa-miR-196a-5p, hsa-miR-16-5p, hsa-miR-451a, hsa-miR-655-3p, hsa-miR-8083, hsa-miR-891b,
hsa-miR-184, hsa-miR-449a, hsa-miR-494-3p, hsa-miR-378h, hsa-miR-2054, hsa-miR-2861, hsa-miR-34b-5p, hsa-miR-206, hsa-miR-378d, hsa-miR-582-5p, hsa-miR-550a-3p, hsa-miR-452-5p, hsa-miR-504-5p, hsa-miR-1185-2-3p, hsa-miR-4703-3p, hsa-miR-33b-5p, hsa-miR-20b-5p, hsa-miR-34c-3p, hsa-miR-4677-3p, hsa-miR-374a-3p, hsa-miR-28-5p, hsa-miR-5089-3p, hsa-miR-143-3p, hsa-miR-22-3p, hsa-miR-519c-3p,
hsa-miR-29a-3p, hsa-miR-135b-5p, hsa-miR-34a-3p, hsa-miR-30c-5p, hsa-miR-4512, hsa-miR-98-3p, hsa-miR-92a-1-5p, hsa-miR-323a-5p, hsa-miR-1284, hsa-miR-130a-3p, hsa-miR-590-5p, hsa-miR-380-5p, hsa-miR-624-3p, hsa-miR-4720-3p, hsa-miR-27a-3p, hsa-miR-148a-3p, hsa-miR-155-5p, hsa-miR-563, hsa-let-7a-3p, hsa-miR-503-3p, hsa-miR-200b-3p, hsa-let-7g-5p, hsa-miR-4783-5p, hsa-miR-323b-3p, hsa-miR-323a-3p,
hsa-miR-106a-5p, hsa-miR-7849-3p, hsa-miR-378b, hsa-miR-15b-5p, hsa-miR-885-5p, hsa-miR-221-3p, hsa-miR-429, hsa-miR-6072, hsa-let-7a-5p, hsa-miR-208b-3p, hsa-miR-7159-5p, hsa-miR-139-5p, hsa-miR-330-5p, hsa-miR-378e, hsa-miR-138-5p, hsa-miR-96-5p, hsa-miR-423-3p, hsa-miR-101-5p, hsa-miR-34a-5p, hsa-miR-30a-5p, hsa-miR-125b-5p, hsa-miR-519d-3p, hsa-miR-145-5p, hsa-miR-326, hsa-miR-708-5p,
hsa-miR-200a-3p, hsa-miR-200c-3p, hsa-miR-106b-5p, hsa-miR-622, hsa-miR-193a-3p, hsa-miR-519b-3p, hsa-miR-4286, hsa-miR-196b-5p, hsa-miR-144-3p, hsa-miR-3617-5p, hsa-miR-203a-3p, hsa-miR-4689, hsa-miR-146a-5p, hsa-miR-29b-3p, hsa-miR-378i, hsa-miR-142-5p, hsa-miR-487b-3p, hsa-miR-148a-5p, hsa-miR-20a-5p, hsa-let-7b-3p, hsa-miR-5590-3p, hsa-miR-409-3p, hsa-miR-6764-3p, hsa-miR-381-3p, hsa-miR-499a-5p,
hsa-miR-378c, hsa-miR-151a-5p, hsa-miR-214-3p, hsa-miR-199a-5p, hsa-miR-19a-3p, hsa-miR-324-3p, hsa-miR-4261, hsa-miR-6500-5p, hsa-miR-6802-5p, hsa-miR-5701, hsa-miR-6824-3p, hsa-miR-448, hsa-miR-34b-3p, hsa-miR-29c-3p, hsa-miR-132-3p, hsa-miR-140-5p, hsa-miR-345-5p, hsa-miR-570-3p, hsa-miR-125a-5p, hsa-miR-1185-1-3p, hsa-miR-4643, hsa-miR-663a, hsa-miR-4633-3p, hsa-miR-95-3p, hsa-miR-224-5p,
hsa-miR-16-1-3p, hsa-miR-150-3p, hsa-miR-503-5p, hsa-miR-195-5p, hsa-miR-497-5p, hsa-miR-1246, hsa-miR-365a-3p, hsa-miR-26a-1-3p

microRNA set: Chromosomal and microsatellite instability in colorectal cancer
